# SG_hokA iModulon

Organism: Escherichia coli K-12 MG1655
Source: iModulonDB, dataset precise815
Method: independent component analysis of an RNA expression compendium
Expression variance explained: 0.03%

Member genes:
- hokA (b4455): small toxic polypeptide [Function unknown]

Category: Toxin/Antitoxin
